Organism: Macaca mulatta
Source: Gene Ontology annotations
Aspect: molecular function
Evidence codes: IEA electronic annotation

Genes annotated directly (1):
- ALG2 (ALG2 alpha-1,3/1,6-mannosyltransferase): enables, IEA

GO term: GDP-Man:Man(2)GlcNAc(2)-PP-Dol alpha-1,6-mannosyltransferase activity
Catalysis of the reaction: an alpha-D-Man-(1->3)-beta-D-Man-(1->4)-beta-D-GlcNAc-(1->4)-alpha-D-GlcNAc-diphospho-di-trans,poly-cis-dolichol + GDP-alpha-D-mannose = an alpha-D-Man-(1->3)-[alpha-D-Man-(1->6)]-beta-D-Man-(1->4)-beta-D-GlcNAc-(1->4)-alpha-D-GlcNAc-diphospho-di-trans,poly-cis-dolichol + GDP + H+.
Identifier: GO:0102704
Parent terms: is a alpha-1,6-mannosyltransferase activity; is a GlcNAc(2)-PP-Dol mannosyltransferase activity
